positive regulation of enamel mineralization
Mus musculus, Gene Ontology annotations

Any process that activates or increases the frequency, rate or extent of enamel mineralization, the deposition of calcium salts in tooth enamel.

Identifier: GO:0070175
Parent terms: is a positive regulation of tooth mineralization; is a regulation of enamel mineralization
Regulates: positively regulates enamel mineralization
Aspect: biological process
Evidence codes: IBA biological aspect of ancestor; IDA direct assay; IEA electronic annotation; IMP mutant phenotype; ISO sequence orthology

Genes annotated directly (6):
- Slc4a2 (solute carrier family 4 (anion exchanger), member 2): involved in, IDA (occurs in ameloblast; part of amelogenesis) PMID:26403673
- Odaph (odontogenesis associated phosphoprotein): involved in, IBA; IEA; ISO
- Enam (enamelin): acts upstream of or within, IMP PMID:24603688 | involved in, IBA
- Cftr (CF transmembrane conductance regulator): involved in, IDA (occurs in ameloblast; part of amelogenesis) PMID:26403673
- Amtn (amelotin): involved in, IMP PMID:25407797; IEA; IBA
- Dspp (dentin sialophosphoprotein): acts upstream of or within, IDA PMID:16014627
